Organism: Homo sapiens
Source: miEAA, NPInter mature

microRNAs (28):
hsa-miR-19a-3p, hsa-miR-2115-3p, hsa-miR-548b-3p, hsa-miR-362-3p, hsa-miR-5590-3p, hsa-miR-500b-5p, hsa-miR-637, hsa-miR-19b-1-5p, hsa-miR-1909-3p, hsa-miR-106a-3p, hsa-miR-19b-2-5p, hsa-miR-15b-3p, hsa-miR-3065-3p, hsa-miR-346, hsa-miR-150-3p, hsa-miR-129-5p, hsa-miR-20b-3p, hsa-miR-767-3p, hsa-miR-142-3p, hsa-miR-519d-3p, hsa-miR-93-3p, hsa-miR-1976, hsa-miR-1205, hsa-miR-340-5p, hsa-miR-186-3p,
hsa-miR-106b-3p, hsa-miR-625-3p, hsa-miR-526b-3p

microRNA set: NENF
